Disease: congenital muscular dystrophy-dystroglycanopathy type A1
Species: Xenopus laevis
Database: Alliance of Genome Resources disease annotations
Description: A congenital muscular dystrophy-dystroglycanopathy type A that has material basis in homozygous or compound heterozygous mutation in POMT1 on 9q34.13.
Identifier: DOID:0111237
Synonyms: cerebroocular dysplasia-muscular dystrophy syndrome; COD-MD syndrome; congenital muscular dystrophy dystroglycanopathy with brain and eye anomalies, type A1; HARD syndrome; hydrocephalus, agyria, and retinal dysplasia; MDDGA1
Parent terms: is a congenital muscular dystrophy-dystroglycanopathy type A
Evidence codes: IEA electronic annotation

Associated genes (1):
- pomt1.S (protein-O-mannosyltransferase 1 S homeolog): implicated via orthology, IEA based on POMT1 (Hsa)
